RXRG (retinoid X receptor gamma)
Homo sapiens, ChEA3 tissue library, liver

Content: genes co-expressed with the factor in samples of this tissue

Co-expressed genes (300):
SMR3A SHISA4 PAGE4 ACTN2 RP11-54C4.2 AC007326.12 RGSL1 CH25H RP11-94D20.1 CA14 RP11-124G5.1 RP11-337C18.4 ADCY8 GDNF RAPSN AC010975.2 AP001331.1 POU5F1 SULT4A1 RP1-206D15.5 SH3GL3 CTNNA2 PHB1P11 CAMK2A SMR3B
MOSPD3 VENTXP7 ATOX1 RP11-697E23.1 RHOU FOXP3 GPR153 AC018696.1 OPRPN RHBG ATP6V0E2 RP11-1007J8.1 SELENBP1 AC007016.3 DOC2GP AGRP AC016991.1 GLUL CASP16P SLC22A11 DEFB132 FTLP16 OR10J3 SPATC1 EPHX1
TM7SF2 TMCO6 CIART CD1D GALR3 AOX3P ETNK2 LRRC52 MRPS21P9 TAS1R2 KCNG2 G6PC2 LRP5L BAIAP3 SLC19A2 TIGD3 BSN HHIPL2 CRIPTO VSTM4 APBB3 AC004461.4 DAAM2 CLDN15 C9orf152
KRTAP5-10 RP11-725G5.3 ALDH1L1 ADAMTSL4 CDH22 IGSF8 CCDC170 MYCL RP13-279N23.2 WNT3A RASL10B ACNATP KRT18P62 TPPP TUBA3D FADS6 MPZ VPS37D RBM22P3 VMAC CTA-246H3.8 RP11-769N21.2 GDAP1L1 STARD10 C1QTNF3
LGI3 AC007326.9 PBXIP1 CES2 CRYAA SLFNL1 TRMT112P4 SMYD2 NPM2 HEY2 CLDN14 AC000081.2 SLC6A2 CYP2D8P RP11-208C17.4 FAM3B CBR1 ACSM1 DISP1 TGM3 CLVS2 SLC30A10 KB-1572G7.4 C1orf53 RP11-159H10.4
ACTL6B DPM3 SSR1P1 RP11-463M16.5 H2BC2P SLC22A5 DRD1 ZNF517 STPG3 ENPP7 COQ8A ASLP1 SEPTIN4 KLF17P1 ARHGEF28 KRTAP4-4 GLRA1 CDC42EP4 IGLV3-15 SS18L1 STAR RPL7AP15 MATN3 STBD1 RP11-24M17.5
TUBA3E LYSMD1 SPRR2B DSG1 TNNI2 AZGP1P2 POR OSGIN1 PLPPR1 SCARB1 PSMD4 AL121657.4 TOR1AIP2 HEPACAM PANX2 PCYT2 AP001187.11 CTD-2210A23.1 ZNF775 SRMS CYP11A1 TRAJ51 TDRD10 GXYLT1P1 RORC
SPACA1 RPL7L1P3 IRF6 MTMR11 STRA13 PFDN2 CST4 RP11-305E17.4 ZNF385D LAMTOR2 RARRES2 ELL2P1 TMEM176A OR7E105P RP11-341A11.3 NUDT8 PCK2 HS1BP3 ABCB11 NAGS CNPY3 SLC26A1 RP11-181D18.4 CNN2P1 STAG3L5P
NR0B2 KRTAP6-1 MIPEPP1 ATXN7L1 CYP4F29P CYP11B1 TTC9 ZNF648 ADCK5 MNS1 SLC29A1 PTPRH CAP2 OR10J5 SLC19A1 MRPL24 F7 CYP27A1 KLF15 PEX6 GOLGA6D QPCT CILK1 E4F1 ANO7L1
FGFRL1 ACSF2 AMER1 DYNC1I1 TUBA5P HSD11B1 RANBP10 RP4-669P10.19 PROP1 ZNF771 EVX1 FUOM MACROD1 KLHDC9 ZBTB7B METTL25B MRPL55 RP11-515C16.1 ZNF114P1 RFNG MPND RP5-1061H20.3 SMARCD2 BTNL9 SIAH2
AC254560.1 LIME1 CRY2 AC004022.8 PITPNM2 R3HDML RP11-453D21.1 PFDN6 SLC25A10 BRI3 PMVK CYP2D6 PRELID3BP5 NDUFAF8 NIT1 HAUS4 UBL5P4 CDADC1 TPSP2 AASS LRRC45 FBXO31 HAGH APOE FGF17
ACSL6 ABTB2 RP11-374I15.1 AC141586.5 GPIHBP1 TIMM8BP1 AC063976.1 SLC13A3 PMF1 ZDHHC19 RP11-274M17.2 NAPRT MASP2 SLC22A12 CYP2C60P OTOG ZC3H3 C1orf35 TRH RP11-347C12.12 ALKBH2 GCAT SEC14L2 IL11RA KCNJ8
